Curated gene-disease associations, DisGeNET
Organism: Homo sapiens

CARDIOMYOPATHY, FAMILIAL HYPERTROPHIC, 16: MYOZ2
CARDIOMYOPATHY, FAMILIAL HYPERTROPHIC, 17: JPH2
CARDIOMYOPATHY, FAMILIAL HYPERTROPHIC, 18: PLN
CARDIOMYOPATHY, FAMILIAL HYPERTROPHIC, 20: NEXN
CARDIOMYOPATHY, FAMILIAL HYPERTROPHIC, 25: TCAP
CARDIOMYOPATHY, FAMILIAL HYPERTROPHIC, 26: FLNC
CARDIOMYOPATHY, FAMILIAL HYPERTROPHIC, 3 (disorder): TPM1
CARDIOMYOPATHY, FAMILIAL HYPERTROPHIC, 6 (disorder): PRKAG2
CARDIOMYOPATHY, FAMILIAL HYPERTROPHIC, 7: TNNI3
CARDIOMYOPATHY, FAMILIAL HYPERTROPHIC, 8: MYL3
CARDIOMYOPATHY, FAMILIAL HYPERTROPHIC, 9: TTN
CARDIOMYOPATHY, FAMILIAL RESTRICTIVE, 1 (disorder): TNNI3
CARDIOMYOPATHY, FAMILIAL RESTRICTIVE, 3 (disorder): TNNT2
CARDIOMYOPATHY, FAMILIAL, WITH CONDUCTION DISTURBANCE: NPPA, SCN5A, GJA5
CARDIOMYOPATHY, INFANTILE HYPERTROPHIC: ATP8
CARNITINE PALMITOYLTRANSFERASE II DEFICIENCY, INFANTILE: CPT2
CARNITINE PALMITOYLTRANSFERASE II DEFICIENCY, LATE-ONSET: CPT2
CARNITINE PALMITOYLTRANSFERASE II DEFICIENCY, LETHAL NEONATAL: CPT2
CAROTENOIDS, PLASMA LEVEL OF, QUANTITATIVE TRAIT LOCUS 1: BCO1
CARPENTER SYNDROME 1: RAB23, MEGF8
CARPENTER SYNDROME 2: MEGF8
CATARACT 12, MULTIPLE TYPES: BFSP2
CATARACT 13 WITH ADULT i PHENOTYPE: GCNT2
CATARACT 15, MULTIPLE TYPES: MIP
CATARACT 16, MULTIPLE TYPES: CRYAB
CATARACT 17, MULTIPLE TYPES: CRYBB1
CATARACT 18, AUTOSOMAL RECESSIVE: FYCO1
CATARACT 19, MULTIPLE TYPES: LIM2
CATARACT 2, MULTIPLE TYPES: CRYGC, CRYBB2
CATARACT 20, MULTIPLE TYPES: CRYGS
CATARACT 21, MULTIPLE TYPES: MAF
CATARACT 23, MULTIPLE TYPES: CRYBA4
CATARACT 30: VIM
CATARACT 33, MULTIPLE TYPES: BFSP1
CATARACT 36: TDRD7
CATARACT 38: AGK
CATARACT 39, MULTIPLE TYPES: CRYGB
CATARACT 4, MULTIPLE TYPES: CRYGD
CATARACT 40: NHS
CATARACT 41: WFS1
